# proline transmembrane transport (GO:0035524)

Organism: Homo sapiens
Source: miEAA, GO Annotations indirect mature

microRNAs (70):
- hsa-miR-1226-3p
- hsa-miR-1227-3p
- hsa-miR-1228-5p
- hsa-miR-1295b-3p
- hsa-miR-143-5p
- hsa-miR-15a-3p
- hsa-miR-1827
- hsa-miR-185-5p
- hsa-miR-18a-5p
- hsa-miR-203b-3p
- hsa-miR-219a-1-3p
- hsa-miR-3147
- hsa-miR-329-3p
- hsa-miR-362-3p
- hsa-miR-3671
- hsa-miR-3689d
- hsa-miR-377-5p
- hsa-miR-381-5p
- hsa-miR-3929
- hsa-miR-3941
- hsa-miR-3944-5p
- hsa-miR-4259
- hsa-miR-4306
- hsa-miR-4428
- hsa-miR-4478
- hsa-miR-4530
- hsa-miR-4537
- hsa-miR-455-3p
- hsa-miR-4644
- hsa-miR-4649-3p
- hsa-miR-4649-5p
- hsa-miR-4717-5p
- hsa-miR-4719
- hsa-miR-4722-5p
- hsa-miR-4733-5p
- hsa-miR-4756-3p
- hsa-miR-4768-3p
- hsa-miR-485-5p
- hsa-miR-500a-5p
- hsa-miR-5186
- hsa-miR-550b-2-5p
- hsa-miR-5704
- hsa-miR-571
- hsa-miR-603
- hsa-miR-606
- hsa-miR-6086
- hsa-miR-6134
- hsa-miR-634
- hsa-miR-6499-3p
- hsa-miR-6507-5p
- hsa-miR-6516-5p
- hsa-miR-665
- hsa-miR-6729-5p
- hsa-miR-6746-5p
- hsa-miR-6767-3p
- hsa-miR-6771-5p
- hsa-miR-6808-5p
- hsa-miR-6825-5p
- hsa-miR-6840-3p
- hsa-miR-6851-5p
- hsa-miR-6872-3p
- hsa-miR-6880-5p
- hsa-miR-6884-5p
- hsa-miR-6893-5p
- hsa-miR-7160-5p
- hsa-miR-767-5p
- hsa-miR-7847-3p
- hsa-miR-8485
- hsa-miR-922
- hsa-miR-940
